Organism: Homo sapiens
Source: DrugCentral

Targets (4):
- CHRM2 (cholinergic receptor muscarinic 2): antagonist; mechanism of action; pKi 9.5; gpcr
- CHRM4 (cholinergic receptor muscarinic 4): antagonist; pKi 10.2; gpcr
- CHRM1 (cholinergic receptor muscarinic 1): antagonist; mechanism of action; pKi 9.7; gpcr
- CHRM3 (cholinergic receptor muscarinic 3): antagonist; mechanism of action; pKi 10; gpcr

Compound: propantheline
